Organism: Homo sapiens
Source: ChEA3 tissue library, lymphatic
Content: genes co-expressed with the factor in samples of this tissue

Co-expressed genes (300):
MAGEA2B, C1orf116, SPDEF, AMD1, AC018865.11, KLK4, RP11-15B17.2, CLDN8, RP11-140C18.2, ARHGAP42P1, ACACA, TMEM125, RP11-726G23.12, ABCC4, RP11-599B13.9, CYP4F27P, MBOAT2, KB-1562D12.3, USP24P1, KLK2, KLK3, SORD, ABHD2, CARTPT, HES6,
RPL12P20, RP11-566K19.8, OR8G3, TRIM49D1, UGT2B28, ARFGEF3, ENDOD1, CLDN12, TMPRSS2, LIMCH1, GAGE13, RNF225, TRIM53BP, SP9, SYCE3, KLKP1, PGBD4P8, RP11-566K19.11, COX7B2, RP11-1315F8.2, GTF2IP3, ACSL3, CH17-38B12.4, NCAPD3, TRIM49D2,
CXADRP2, CYP4F30P, GPR158, CREB3L4, DHCR24, DNASE2B, MAGEA12, OR8B1P, MIA3, OR52E7P, OR8F1P, CLGN, LAMA3, RP11-700F16.2, ELOVL7, STX19, UGT2B24P, ODC1, TRIM53AP, IGHV1OR15-6, FOXD4, RP11-20I6.1, RP11-137L10.5, RAB6C-AS1, OR52E4,
PHF2P2, ATG12P2, SLC45A3, MPC2, MAOA, GAGE12F, GAGE12G, RAB6D, C9orf152, PEX10, RP11-341B24.3, RDH11, POTEI, ARHGAP42P2, ZNF812P, AC067940.1, ZNF519P2, PLPP6, MAGEA3, OR52Q1P, VCY, VCY1B, KLF2P3, PGM3, RP11-32B5.2,
MTND3P2, ZG16B, STYXL2, SMS, USP54, CSAG1, RP11-419C19.1, RP11-346C16.6, AC133551.1, STK39, TP53TG3F, GNMT, COX6CP15, OR8D1, PLA2G4F, RP11-498E11.2, RP11-525G12.1, HMGN1P12, MAPK6, FADS2, STEAP1, RHOU, KRT8, OR8B4, RP11-1084J3.3,
MAGEA6, RP1-207H1.2, TRGJP, RAB6C, AC142525.1, RP11-285M22.2, MYO6, DBT, SHROOM3, DEGS1, AMACR, NF1P2, CDRT15P10, SACK1A, CLDN7, TMEFF2, AC124312.1, AMELX, CSAG4, GTF2IP6, AC009237.2, POTEE, APPBP2, POTEB, MAGEC2,
DBI, FOXD4L5, CENPN, MAGEA2, KCNN2, OR8D2, RP11-142C4.4, NBEAP1, OTUD7B, SETD7, IL1RAPL1, RLN1, WI2-2118C23.2, CARS1P2, PATE3, OR10D3, ECI2, FOXA1, GAGE12H, GLYATL1P4, CTA-444M12.3, RP11-533K9.3, FAR2P4, AC018865.5, HERC3,
RP11-419C19.3, CYP2C19, HOMER2, BBS4, JPT2, CTD-2265D6.2, EPB41L4B, RP11-400G3.3, RP11-34H11.6, WSB2, MESP1, CALR4P, SNX18P2, GRHL2, TRIM36, RWDD2A, RP11-476J6.1, RP11-26J3.4, AHCYP8, MNMIP1, ZNF519P3, AP1M2, BDP1, OR8C1P, RP11-241F15.10,
OR8X1P, EGF, RP11-299A16.1, OR7E96P, CYP4F62P, PKP3, SAR1B, UGT2B25P, CHRNA2, RAB4A, OR13K1P, MAP9, HTR2C, UAP1, FECH, RP11-497H16.8, KLK15, RP11-163O19.10, TMEM52, RP11-393N4.1, RP11-744O11.2, POTEF, NEDD4L, TAFA4, RP1-206D15.5,
GAGE1, RP11-1J11.1, OR8G5, PPP3CA, TP53TG3B, GRK1, PRKAA1, CMTM4, RP11-928F19.3, TRGJ1, TRGJ2, RP11-268G12.2, EFL1P2, RP11-548K12.3, FAAH, DHRS7, GS1-594A7.5, STEAP2, GLYATL1P2, NDRG1, EEF1B2P8, SYT4, GLYATL1, OR8B9P, COX7A2P1,
CSPG5, OR13H1, CYB5A, BNIP3P39, PLPP5, MTND2P11, NF1P1, OR52E6, EPHA6, RP11-810K23.9, NUDT12, NF1P9, TCAF1, RP11-429A20.2, ARHGEF26, MEAF6, HMGCR, RP11-536C10.20, CDS1, SLC9A2, MME, SCD, RP11-191L9.5, CDK19, RP11-812E19.5,
PGAM1P4, CANT1, RP11-56P9.5, VDAC2P1, AMTN, MSMB, MTMR9, WNK3, GPRIN2, RNF224, IDH1, BX072566.1, PLA2G12A, RP11-554D14.3, SLC35F2, RP11-810K23.10, OR52E5, BCAP31P1, ERI2, FSHB, PALS1, FASN, RP11-478B11.2, ACAD8, MTND5P20

Transcription factor: NKX3-1 (NK3 homeobox 1)
